# coenzyme A binding

Organism: Homo sapiens
Source: Gene Ontology annotations
Aspect: molecular function
Evidence codes: IDA direct assay; IEA electronic annotation; ISS sequence or structural similarity

Binding to coenzyme A, 3'-phosphoadenosine-(5')diphospho(4')pantatheine, an acyl carrier in many acylation and acyl-transfer reactions in which the intermediate is a thiol ester.

Genes annotated directly (4):
- NME1 (NME/NM23 nucleoside diphosphate kinase 1): enables, ISS; IEA
- TMEM120A (transmembrane protein 120A): enables, IDA PMID:34374645; IEA
- HMGCR (3-hydroxy-3-methylglutaryl-CoA reductase): enables, IDA (has input (3S)-3-hydroxy-3-methylglutaryl-CoA) PMID:10698924
- ACAT1 (acetyl-CoA acetyltransferase 1): enables, IEA

Identifier: GO:0120225
Synonyms: CoA binding
Parent terms: is a anion binding; is a nucleoside phosphate binding; is a heterocyclic compound binding; is a sulfur compound binding
